Organism: Rattus norvegicus
Source: MSigDB C2, Enrichment Map gene sets
Note: members projected from human orthologs

Genes (35):
- Kif20a (kinesin family member 20A)
- Ppp1cc (protein phosphatase 1 catalytic subunit gamma)
- Cenpa (centromere protein A)
- Cbx5 (chromobox 5)
- Psma3 (proteasome 20S subunit alpha 3)
- Rhoa (ras homolog family member A)
- Ncapg (non-SMC condensin I complex, subunit G)
- Racgap1 (Rac GTPase-activating protein 1)
- Klhl13 (kelch-like family member 13)
- Vim (vimentin)
- Ndc80 (NDC80 kinetochore complex component)
- Npm1 (nucleophosmin 1)
- Pebp1 (phosphatidylethanolamine binding protein 1)
- Stmn1 (stathmin 1)
- Bub1 (BUB1 mitotic checkpoint serine/threonine kinase)
- Ppp2r5d (protein phosphatase 2, regulatory subunit B', delta)
- Kif23 (kinesin family member 23)
- Klhl9 (kelch-like family member 9)
- Ncapd2 (non-SMC condensin I complex, subunit D2)
- Mylk (myosin light chain kinase)
- Kif2c (kinesin family member 2C)
- Septin1 (septin 1)
- Smc2 (structural maintenance of chromosomes 2)
- Ncaph (non-SMC condensin I complex, subunit H)
- Tacc1 (transforming, acidic coiled-coil containing protein 1)
- Cdca8 (cell division cycle associated 8)
- Nsun2 (NOP2/Sun RNA methyltransferase 2)
- Sgo1 (shugoshin 1)
- Incenp (inner centromere protein)
- Aurka (aurora kinase A)
- Rasa1 (RAS p21 protein activator 1)
- Aurkc (aurora kinase C)
- Aurkb (aurora kinase B)
- Des (desmin)
- Cul3 (cullin 3)

Pathway: PID_AURORA_B_PATHWAY
